# cysteine biosynthetic process from serine (GO:0006535)

Organism: Caenorhabditis elegans
Source: WormEnrichr library GO Biological Process AutoRIF
Set type: genes linked to the term through PubMed papers that mention both

Genes (45):
- aat-1 (Large neutral amino acids transporter small subunit 1)
- akt-1 (Serine/threonine-protein kinase akt-1)
- aqp-2 (Aquaporin-9)
- aqp-4 (Aquaporin)
- asp-1 (Aspartic protease 1)
- asp-3 (Aspartic protease 3)
- atf-7 (Transcription factor atf-7)
- atg-2 (Autophagy-related protein 2)
- bli-4 (Endoprotease bli-4)
- ced-3 (Cell death protein 3 subunit p17)
- ced-9 (Apoptosis regulator ced-9)
- cpl-1 (Cathepsin L-like)
- cth-2 (Putative cystathionine gamma-lyase 2)
- cyc-1 (Cytochrome c domain-containing protein)
- cysl-1 (Cysteine synthase 1)
- cysl-2 (Bifunctional L-3-cyanoalanine synthase/cysteine synthase)
- cysl-3 (Cysteine synthase 3)
- cysl-4 (Cysteine synthase)
- D2023.4 (Thialysine N-epsilon-acetyltransferase)
- daf-1 (Cell surface receptor daf-1)
- daf-16 (Forkhead box protein O)
- daf-4 (Cell surface receptor daf-4;Serine/threonine-protein kinase receptor;receptor protein serine/threonine kinase)
- dbl-1 (Protein dbl-1)
- drp-1 (Dynamin-1-like protein drp-1)
- egl-1 (Programmed cell death activator egl-1)
- egl-9 (Hypoxia-inducible factor prolyl hydroxylase)
- elt-2 (Transcription factor elt-2)
- gly-14 (Alpha-1,3-mannosyl-glycoprotein 2-beta-N-acetylglucosaminyltransferase)
- hif-1 (Hypoxia-inducible factor 1;PAS domain-containing protein)
- lbp-8 (Fatty acid-binding protein homolog 8)
- lit-1 (Serine/threonine kinase NLK)
- lon-1 (Protein lon-1;SCP domain-containing protein)
- mtl-1 (Metallothionein-1)
- mtl-2 (Metallothionein-2)
- ooc-5 (Torsin-like protein)
- pdk-1 (3-phosphoinositide-dependent protein kinase 1)
- pmk-1 (Mitogen-activated protein kinase pmk-1)
- ser-1 (G-protein coupled receptors family 1 profile domain-containing protein)
- skn-1 (BZIP domain-containing protein;Protein skinhead-1)
- sma-6 (Serine/threonine-protein kinase receptor sma-6)
- sup-10 (Putative potassium channel regulatory protein sup-10)
- sup-9 (Two pore potassium channel protein sup-9)
- trk-1 (Protein kinase domain-containing protein)
- try-1 (Peptidase S1 domain-containing protein)
- vit-5 (Vitellogenin-5)
